Phenotype: Subcortical heterotopia
Species: Homo sapiens
Database: Human Phenotype Ontology gene annotations
Description: A form of heterotopia were the mislocalized gray matter is located deep within the white matter.
Identifier: HP:0032391
Parent terms: is a Gray matter heterotopia
Child terms with annotated genes: Subcortical band heterotopia (10)

Genes with this phenotype in their diseases (3):
- COL4A2 (collagen type IV alpha 2 chain): brain small vessel disease 2A, autosomal dominant (OMIM:614483, 2/2)
- CRPPA (CDP-L-ribitol pyrophosphorylase A): muscular dystrophy-dystroglycanopathy (congenital with brain and eye anomalies), type A, 7 (OMIM:614643, 2/6)
- SNAPIN (SNAP associated protein): neurodevelopmental disorder with structural brain abnormalities and craniofacial abnormalities (OMIM:621393, 1/1)

Further genes annotated to more specific terms (10):
CEP85L, DCHS1, EML1, FAT4, KIF2A, LAMB1, PAFAH1B1, TUBB, TUBG1, TUBGCP2
